regulation of cellular localization (GO:0060341)
Caenorhabditis elegans, WormEnrichr library GO Biological Process GeneRIF

Set type: genes linked to the term through PubMed papers that mention both

Genes (70):
- dpy-27 (Chromosome condensation protein dpy-27)
- let-23 (Receptor tyrosine-protein kinase let-23;receptor protein-tyrosine kinase)
- efl-1 (E2F/DP family winged-helix DNA-binding domain-containing protein)
- rei-1 (Guanine nucleotide exchange factor rei-1)
- dpy-26 (Condensin complex subunit dpy-26)
- slo-2 (RCK N-terminal domain-containing protein)
- dpy-28 (Condensin complex subunit 1)
- hsp-1 (Heat shock protein hsp-1)
- nhx-2 (Na(+)/H(+) exchanger protein 2)
- ccm-3 (Programmed cell death protein 10 homolog)
- dlc-1 (Dynein light chain 1, cytoplasmic)
- ced-3 (Cell death protein 3 subunit p17)
- chdp-1 (Calponin homology domain-containing protein)
- slo-1 (BK channel;Calcium-activated potassium channel slo-1)
- pinn-1 (Peptidyl-prolyl cis-trans isomerase)
- lgl-1 (Lethal giant larvae homologue 2 domain-containing protein)
- dapk-1 (Death-associated protein kinase dapk-1;non-specific serine/threonine protein kinase)
- tcc-1 (Ribosome-binding protein 1)
- mbk-1 (Dual specificity tyrosine-phosphorylation-regulated kinase mbk-1)
- agef-1 (SEC7 domain-containing protein)
- npp-14 (Nuclear pore complex protein 14)
- egl-19 (Voltage-dependent L-type calcium channel subunit alpha)
- rab-11.1 (Ras-related protein rab-11.1)
- smcl-1 (Structural maintenance of chromosomes-like protein 1)
- trx-1 (Thioredoxin-1)
- lem-3 (Ankyrin repeat and LEM domain-containing protein 1 homolog)
- ceh-22 (Homeobox domain-containing protein;Homeobox protein ceh-22)
- daf-2 (Insulin-like receptor subunit beta;Protein kinase domain-containing protein;receptor protein-tyrosine kinase)
- ubc-18 (Ubiquitin-conjugating enzyme E2 ubc-18)
- cebp-1 (CCAAT/enhancer-binding protein homolog 1)
- erm-1 (Moesin/ezrin/radixin homolog 1)
- fos-1 (Transcription factor fos-1)
- unc-23 (BAG domain-containing protein)
- hlh-30 (Helix-loop-helix protein 30)
- mex-3 (Growth-regulating factor;K Homology domain-containing protein)
- mys-1 (Histone acetyltransferase Tip60 homolog)
- ify-1 (Securin-like protein)
- daf-31 (N-alpha-acetyltransferase daf-31)
- apr-1 (Adenomatous polyposis coli protein;Adenomatous polyposis coli protein-related protein 1)
- lin-18 (Inactive tyrosine-protein kinase RYK)
- sydn-1 (Synaptic defective enhancer 1)
- fbf-1 (Fem-3 mRNA-binding factor 1)
- glr-1 (Glutamate receptor 1)
- gdi-1 (Rab GDP dissociation inhibitor)
- unc-101 (AP-1 complex subunit mu-1-I;MHD domain-containing protein)
- unc-2 (Voltage-dependent calcium channel type A subunit alpha-1)
- dsh-2 (DiSHevelled related)
- ire-1 (Serine/threonine-protein kinase;non-specific serine/threonine protein kinase)
- htz-1 (Histone H2A.V)
- let-653 (Protein let-653)
- ced-10 (Ras-related protein ced-10)
- pbo-1 (EF-hand domain-containing protein)
- gck-1 (Germinal center kinase 1;non-specific serine/threonine protein kinase)
- dat-1 (Sodium-dependent dopamine transporter)
- etc-1 (E3 ubiquitin-protein ligase etc-1)
- cdc-42 (Cell division control protein 42 homolog)
- pop-1 (Protein pop-1)
- let-99 (Protein let-99)
- cmk-1 (Calcium/calmodulin-dependent protein kinase type 1)
- mig-5 (Segment polarity protein dishevelled homolog mig-5)
- arf-5 (ADP-ribosylation factor)
- pab-1 (Polyadenylate-binding protein)
- sys-1 (Beta-catenin homolog sys-1)
- plk-1 (Serine/threonine-protein kinase plk-1)
- daf-16 (Forkhead box protein O)
- pry-1 (Axin-like protein pry-1)
- lrk-1 (Leucine-rich repeat serine/threonine-protein kinase 1)
- dlk-1 (Mitogen-activated protein kinase kinase kinase dlk-1)
- ptrn-1 (Patronin (microtubule-binding protein) homolog)
- mig-10 (Abnormal cell migration protein 10)
